bullous congenital ichthyosiform erythroderma
Xenopus tropicalis, Alliance of Genome Resources disease annotations

An ichthyosis characterized by congenital erythema and widespread skin blistering, blisters develop into gray hyperkeratoses with a lichenified appearance, and that has material basis in heterozygous mutation in the KRT2 gene on chromosome 12q13.

Identifier: DOID:0060877
Synonyms: bullous type ichthyosis; bullous type ichthyosis of Siemens; bullous type of ichthyosis; IBS; ichthyosis bullosa of Siemens; Siemens ichthyosis bullosa
Parent terms: is a autosomal dominant disease; is a ichthyosis; is a Genetic Skin Diseases
Evidence codes: IEA electronic annotation

Associated genes (3):
- krt78 (keratin 78, gene 1): implicated via orthology, IEA based on KRT2 (Hsa), Krt2 (Mmu)
- krt78.2 (keratin 78, gene 2): implicated via orthology, IEA based on KRT2 (Hsa), Krt2 (Mmu)
- krt78.4 (keratin 78, gene 4): implicated via orthology, IEA based on KRT2 (Hsa), Krt2 (Mmu)
